Organism: Rattus norvegicus
Source: Alliance of Genome Resources disease annotations
Evidence codes: IEA electronic annotation

Associated genes (1):
- Fgfr3 (fibroblast growth factor receptor 3): implicated via orthology, IEA based on FGFR3 (Hsa), fgfr3 (Dre)

Disease: camptodactyly-tall stature-scoliosis-hearing loss syndrome
A syndrome characterized by camptodactyly, tall stature, scoliosis, and hearing loss that has material basis in partial loss of function in the FGFR3 gene on chromosome 4p16.
Identifier: DOID:0111160
Synonyms: camptodactyly, tall stature, and hearing loss syndrome; CATSHLS; CATSHL syndrome; FGFR3-RELATED CATSHL SYNDROME
Parent terms: is a autosomal genetic disease; is a bone development disease; is a syndrome; is a Hearing Loss; is a Congenital Hand Deformities
